# adult behavior

Organism: Canis lupus familiaris
Source: Gene Ontology annotations
Aspect: biological process
Evidence codes: IBA biological aspect of ancestor; IEA electronic annotation

Behavior in a fully developed and mature organism.

Genes annotated directly (2):
- NRXN2 (neurexin 2): involved in, IBA; IEA
- NRXN3 (neurexin 3): involved in, IBA

Genes annotated directly: involved in, IEA (4):
- SHANK1 (SH3 and multiple ankyrin repeat domains 1)
- SLC1A1 (solute carrier family 1 member 1)
- SHANK2 (SH3 and multiple ankyrin repeat domains 2)
- CNTNAP2 (contactin associated protein 2)

Further genes annotated to more specific terms (25):
CHRNA5, SEZ6L, CHRNA4, DRD3, DMRTC2, AGRP, CARTPT, DMRTA1, ARRB2, DMRTA2, EN1, LEP, DMRTB1, SEZ6L2, SEZ6, DMRT2, DMRT3, BTBD9, OPRM1, DMRT1, KCNMA1, CRHBP, CHRNB1, DBH, CHRNB2

Identifier: GO:0030534
Synonyms: adult behavioral response to stimulus; adult behaviour; adult behavioural response to stimulus
Parent terms: is a behavior
Child terms with annotated genes: adult feeding behavior (3); adult locomotory behavior (14); behavioral response to nicotine (4); behavioral response to cocaine (1); behavioral response to ethanol (3)
